Disease: hereditary hemorrhagic telangiectasia
Species: Caenorhabditis elegans
Database: Alliance of Genome Resources disease annotations
Description: A vascular disease characterized by the presence of multiple arteriovenous malformations that lack intervening capillaries and result in direct connections between arteries and veins.
Identifier: DOID:1270
Synonyms: hereditary hemorrhagic telangiectasia of Rendu, Osler, and Weber; HHT; ORW Disease; Osler's disease; Osler disease; Osler-Rendu disease
Parent terms: is a autosomal dominant disease; is a telangiectasis; is a vascular hemostatic disease; is a Vascular Malformations
Child terms with annotated genes: juvenile polyposis-hereditary hemorrhagic telangiectasia syndrome (1)
Evidence codes: IEA electronic annotation

Associated genes (2):
- sma-4 (Dwarfin sma-4;MH2 domain-containing protein): implicated via orthology, IEA based on SMAD4 (Hsa)
- sma-6 (Serine/threonine-protein kinase receptor sma-6): implicated via orthology, IEA based on ACVRL1 (Hsa), Acvrl1 (Mmu)
